microRNA set: GO0005262 calcium channel activity
Species: Mus musculus
Database: miEAA, miRWalk GO mature

microRNAs (24):
- mmu-let-7b-5p
- mmu-miR-124-3p
- mmu-miR-136-5p
- mmu-miR-15a-5p
- mmu-miR-17-5p
- mmu-miR-181a-5p
- mmu-miR-190a-5p
- mmu-miR-19b-3p
- mmu-miR-223-3p
- mmu-miR-24-3p
- mmu-miR-26a-5p
- mmu-miR-297a-5p
- mmu-miR-301b-3p
- mmu-miR-30e-5p
- mmu-miR-324-3p
- mmu-miR-340-5p
- mmu-miR-34b-5p
- mmu-miR-362-5p
- mmu-miR-425-5p
- mmu-miR-451a
- mmu-miR-541-5p
- mmu-miR-758-3p
- mmu-miR-7b-5p
- mmu-miR-9-5p
